GO term: tRNA-intron lyase activity
Species: Candida tropicalis MYA-3404
Database: Gene Ontology annotations
Description: Catalysis of the reaction: pretRNA = a 3'-half-tRNA molecule with a 5'-OH end + a 5'-half-tRNA molecule with a 2',3'-cyclic phosphate end + an intron with a 2',3'-cyclic phosphate and a 5'-hydroxyl terminus.
Identifier: GO:0000213
Synonyms: tRNA-intron endonuclease activity; tRNA-intron endoribonuclease activity
Parent terms: is a RNA endonuclease activity; is a tRNA-specific ribonuclease activity; is a phosphorus-oxygen lyase activity
Aspect: molecular function
Evidence codes: IEA electronic annotation

Genes annotated directly (3):
- CTRG_01540 (tRNA splicing endonuclease subunit): enables, IEA
- CTRG_01554 (uncharacterized protein): enables, IEA
- SEN2 (tRNA splicing endonuclease subunit): enables, IEA
